GINS1 (Homo sapiens): relations recorded in curated interaction databases

GINS1 interacts with BRD4 (BioGRID) [PMID 32416067]; CDC14B (BioGRID) [PMID 33961781]; CDC45 (IntAct/BioGRID) [PMID 32769987, 33961781]; CENATAC (IntAct/BioGRID) [PMID 28514442, 33961781]; CHEK1 (BioGRID) [PMID 25049228]; CSNK1G2 (IntAct/BioGRID) [PMID 28514442, 33961781]; DNAJB3 (BioGRID) [PMID 33961781]; DONSON (IntAct) [PMID 32769987]; E2F1 (BIND) [PMID 12808131]; EIF5A2 (BioGRID) [PMID 33961781]; GINS2 (IntAct/DIP/BioGRID) [PMID 17417653, 17652513, 22939629, 26344197, 33961781, 35831314]; GINS3 (IntAct/DIP/BioGRID) [PMID 17417653, 17652513, 21705323, 26186194, 26344197, 28514442 and 2 more]; GINS4 (IntAct/DIP/BioGRID) [PMID 17417653, 17652513, 21705323, 26344197, 27592030, 33961781 and 1 more]; GTF2E2 (IntAct/BioGRID) [PMID 28514442, 33961781]; H2AC4 (BioGRID) [PMID 33961781]; H2AC8 (BioGRID) [PMID 33961781]; MAX (BIND) [PMID 12808131]; MCM10 (IntAct) [PMID 32769987]; MCM2 (IntAct) [PMID 32769987]; MCM5 (IntAct/BioGRID) [PMID 32769987, 33961781]; MCM7 (IntAct/BioGRID) [PMID 28514442, 33961781]; MCM8 (IntAct) [PMID 32769987]; MYC (BIND) [PMID 12808131]; NHERF2 (BioGRID) [PMID 33961781]; NPM1 (BioGRID) [PMID 36065190].
GINS1 interacts with PA2G4 (BioGRID) [PMID 36065190]; PLEKHA4 (BioGRID) [PMID 31091453]; PTP4A1 (BioGRID) [PMID 33961781]; RAD51 (IntAct) [PMID 32769987]; RARA (BioGRID) [PMID 36065190]; RECQL4 (BioGRID) [PMID 19696745]; RPA1 (BioGRID) [PMID 20679368]; RPL35A (BioGRID) [PMID 33961781]; SPANXN4 (BioGRID) [PMID 33961781]; TAF1 (BIND) [PMID 12808131]; TIPIN (IntAct/BioGRID) [PMID 26186194, 28514442, 33961781]; TOP2A (BioGRID) [PMID 36065190]; TOPBP1 (BioGRID) [PMID 23629628]; VCP (BioGRID) [PMID 36065190]; YTHDC1 (BioGRID) [PMID 34048709].
GINS1 is in a complex with GINS2 (IntAct/CORUM) [PMID 14681455, 17170760, 17467990, 17557111, 28071757]; GINS3 (IntAct/CORUM) [PMID 14681455, 17170760, 17467990, 17557111, 28071757]; GINS4 (IntAct/CORUM) [PMID 14681455, 17170760, 17467990, 17557111, 28071757].